# Kupffer cell, Liver, Colorectal Cancer

Organism: Mus musculus
Source: CellMarker 2.0
Tissue: Liver
Condition: Colorectal Cancer

Marker genes (3):
- Timd4 (T cell immunoglobulin and mucin domain containing 4): experiment (PMID 35385733)
- Clec4f (C-type lectin domain family 4, member f): experiment (PMID 35385733)
- Vsig4 (V-set and immunoglobulin domain containing 4): experiment (PMID 35385733)

Cell Ontology: CL:0000091
Papers: Metabolism drives macrophage heterogeneity in the tumor microenvironment. Cell reports 2022 (PMID 35385733)
